Organism: Homo sapiens
Source: Enrichr library BioPlex 2017
Set type: proteins that physically interact with the named protein or belong to its complex
Resource: http://bioplex.hms.harvard.edu/

Genes (28):
ADAM32, ADGRE5, AGPAT3, ATP2B2, C3AR1, CLEC2D, FPR2, GPR21, GRPR, HTR2C, IPPK, LPAR1, P2RY12, RABL3, SLC1A5, SLC22A9, SLC39A4, SLC39A5, SLC5A8, SLC6A15, SLC6A5, SLC7A1, TACR1, TSPAN17, UPK1A,
VIPR1, VIPR2, YIPF3

Set: GPR89A
